French Canadian Leigh disease
Danio rerio, Alliance of Genome Resources disease annotations

A cytochrome-c oxidase deficiency disease characterized by metabolic and/or neurological crises, chronic hyperlactataemia, hypotonia, ataxia, mild facial dysmorphism, delayed development and development of lesions in the brainstem and basal ganglia that has material basis in homozygous or compound heterozygous mutations in LRPPRC on 2p21.

Identifier: DOID:0111180
Synonyms: CONGENITAL LACTIC ACIDOSIS, SAGUENAY-LAC-SAINT-JEAN TYPE; Cox deficiency, French Canadian type; COX deficiency, Saguenay Lac Saint Jean type; cytochrome c oxidase deficiency, French Canadian type; Leigh syndrome, French Canadian type; Leigh syndrome, Saguenay Lac Saint Jean type
Parent terms: is a Leigh disease
Evidence codes: IEA electronic annotation; TAS traceable author statement

Associated genes (1):
- lrpprc (leucine-rich pentatricopeptide repeat containing): implicated, TAS (mn0235Gt) PMID:36408801 | implicated via orthology, IEA based on LRPPRC (Hsa), Lrpprc2 (Dme)
